Organism: Schizosaccharomyces pombe
Source: Gene Ontology annotations
Aspect: biological process
Evidence codes: IBA biological aspect of ancestor; IC inferred by curator; IEA electronic annotation; ISO sequence orthology

Genes annotated directly (5):
- ssb3 (DNA replication factor A subunit Ssb3): involved in, ISO
- spb70 (DNA-directed DNA polymerase alpha subunit Spb70): involved in, IC PMID:15314153
- spp1 (DNA primase catalytic subunit Spp1): involved in, IEA; IBA
- spp2 (DNA primase large subunit Spp2): involved in, IEA; IBA
- ssb2 (single-stranded DNA-binding protein Ssb2): involved in, ISO

GO term: DNA replication, synthesis of primer
The synthesis of a short nucleotide polymer using one strand of unwound DNA as a template. The product is usually a RNA molecule between 4-15 nucleotides long that provides a free 3'-OH that can be extended by DNA-directed DNA polymerases. In certain conditions, for example in response to DNA damage, some primases synthesize a DNA primer.
Identifier: GO:0006269
Parent terms: is a RNA biosynthetic process; part of DNA-templated DNA replication
